# Toc complex

Organism: Homo sapiens
Source: Enrichr library Jensen COMPARTMENTS
Set type: proteins located in a subcellular compartment
Resource: http://compartments.jensenlab.org/

Genes (137):
- HMBS (hydroxymethylbilane synthase)
- CALM2 (calmodulin 2)
- CRP (C-reactive protein)
- ADAR (adenosine deaminase RNA specific)
- GPA33 (glycoprotein A33)
- POU3F2 (POU class 3 homeobox 2)
- HOXD12 (homeobox D12)
- IL19 (interleukin 19)
- CPT1A (carnitine palmitoyltransferase 1A)
- UBR1 (ubiquitin protein ligase E3 component n-recognin 1)
- APOBEC3A (apolipoprotein B mRNA editing enzyme catalytic subunit 3A)
- COL4A5 (collagen type IV alpha 5 chain)
- U5
- LEP (leptin)
- NTHL1 (nth like DNA glycosylase 1)
- RPS12 (ribosomal protein S12)
- CCL28 (C-C motif chemokine ligand 28)
- CTPS1 (CTP synthase 1)
- ABCA4 (ATP binding cassette subfamily A member 4)
- ALAD (aminolevulinate dehydratase)
- ADIPOQ (adiponectin, C1Q and collagen domain containing)
- LYPD4 (LY6/PLAUR domain containing 4)
- IL20RB (interleukin 20 receptor subunit beta)
- KEL (Kell metallo-endopeptidase (Kell blood group))
- SRR (serine racemase)
- HNRNPH1 (heterogeneous nuclear ribonucleoprotein H1)
- CTSC (cathepsin C)
- SLC7A1 (solute carrier family 7 member 1)
- GPI (glucose-6-phosphate isomerase)
- COQ9 (coenzyme Q9)
- PFKM (phosphofructokinase, muscle)
- FLNB (filamin B)
- HSPA4 (heat shock protein family A (Hsp70) member 4)
- GZMK (granzyme K)
- XCL1 (X-C motif chemokine ligand 1)
- PGAM2 (phosphoglycerate mutase 2)
- CHN2 (chimerin 2)
- ELP6 (elongator acetyltransferase complex subunit 6)
- SCARB1 (scavenger receptor class B member 1)
- HNF1A (HNF1 homeobox A)
- PHOSPHO2 (phosphatase, orphan 2)
- AFM (afamin)
- RRS1 (regulator of ribosome synthesis 1)
- ENPP1 (ectonucleotide pyrophosphatase/phosphodiesterase 1)
- HNRNPH2 (heterogeneous nuclear ribonucleoprotein H2)
- ST6GALNAC1 (ST6 N-acetylgalactosaminide alpha-2,6-sialyltransferase 1)
- PDCD10 (programmed cell death 10)
- KRT9 (keratin 9)
- PKP2 (plakophilin 2)
- GDPGP1 (GDP-D-glucose phosphorylase 1)
- SFI1 (SFI1 centrin binding protein)
- DECR1 (2,4-dienoyl-CoA reductase 1)
- SND1 (staphylococcal nuclease and tudor domain containing 1)
- CALM3 (calmodulin 3)
- COL7A1 (collagen type VII alpha 1 chain)
- PTGS2 (prostaglandin-endoperoxide synthase 2)
- BATF (basic leucine zipper ATF-like transcription factor)
- IL16 (interleukin 16)
- FTO (FTO alpha-ketoglutarate dependent dioxygenase)
- TCF7L2 (transcription factor 7 like 2)
- DELEC1 (deleted in esophageal cancer 1)
- HSA-MIR-214-3P
- DHCR24 (24-dehydrocholesterol reductase)
- ZSWIM2 (zinc finger SWIM-type containing 2)
- MAPK8IP1 (mitogen-activated protein kinase 8 interacting protein 1)
- CALM1 (calmodulin 1)
- KRT75 (keratin 75)
- CYP21A2 (cytochrome P450 family 21 subfamily A member 2)
- PDX1 (pancreatic and duodenal homeobox 1)
- LIPC (lipase C, hepatic type)
- APOBEC3G (apolipoprotein B mRNA editing enzyme catalytic subunit 3G)
- TIMM8B (translocase of inner mitochondrial membrane 8 homolog B)
- INS (insulin)
- LMNA (lamin A/C)
- MPZ (myelin protein zero)
- KLHDC2 (kelch domain containing 2)
- ACADVL (acyl-CoA dehydrogenase very long chain)
- PYGM (glycogen phosphorylase, muscle associated)
- A4GALT (alpha 1,4-galactosyltransferase (P1PK blood group))
- CYP19A1 (cytochrome P450 family 19 subfamily A member 1)
- TTPA (alpha tocopherol transfer protein)
- LTC4S (leukotriene C4 synthase)
- MIF (macrophage migration inhibitory factor)
- USP21 (ubiquitin specific peptidase 21)
- PMM2 (phosphomannomutase 2)
- MYMK (myomaker, myoblast fusion factor)
- ALPL (alkaline phosphatase, biomineralization associated)
- PEG10 (paternally expressed 10)
- DPP7 (dipeptidyl peptidase 7)
- TOX (thymocyte selection associated high mobility group box)
- GCGR (glucagon receptor)
- NEU1 (neuraminidase 1)
- SAMM50 (SAMM50 sorting and assembly machinery component)
- UNC13A (unc-13 homolog A)
- ADRA2A (adrenoceptor alpha 2A)
- ADARB1 (adenosine deaminase RNA specific B1)
- ARL2 (ARF like GTPase 2)
- LMX1B (LIM homeobox transcription factor 1 beta)
- RAB15 (RAB15, member RAS oncogene family)
- IL6 (interleukin 6)
- CYP27A1 (cytochrome P450 family 27 subfamily A member 1)
- GJB2 (gap junction protein beta 2)
- SLC25A3 (solute carrier family 25 member 3)
- HSP90AA1 (heat shock protein 90 alpha family class A member 1)
- ADA (adenosine deaminase)
- AGL (amylo-alpha-1,6-glucosidase and 4-alpha-glucanotransferase)
- EXT2 (exostosin glycosyltransferase 2)
- BGLAP (bone gamma-carboxyglutamate protein)
- KLK1 (kallikrein 1)
- VIT (vitrin)
- LMOD1 (leiomodin 1)
- AFF4 (ALF transcription elongation factor 4)
- NEIL1 (nei like DNA glycosylase 1)
- TIMM8A (translocase of inner mitochondrial membrane 8A)
- GRPEL1 (GrpE like 1, mitochondrial)
- UMPS (uridine monophosphate synthetase)
- IL20RA (interleukin 20 receptor subunit alpha)
- HSA-MIR-122-5P
- IFT80 (intraflagellar transport 80)
- PES1 (pescadillo ribosomal biogenesis factor 1)
- ASPN (asporin)
- VPREB1 (V-set pre-B cell surrogate light chain 1)
- RHBDF2 (rhomboid 5 homolog 2)
- NAA15 (N-alpha-acetyltransferase 15, NatA auxiliary subunit)
- PPOX (protoporphyrinogen oxidase)
- PRPF18 (pre-mRNA processing factor 18)
- CDC5L (cell division cycle 5 like)
- EXT1 (exostosin glycosyltransferase 1)
- APEX1 (apurinic/apyrimidinic endodeoxyribonuclease 1)
- GSTP1 (glutathione S-transferase pi 1)
- WFS1 (wolframin ER transmembrane glycoprotein)
- SLC25A1 (solute carrier family 25 member 1)
- ALOX15 (arachidonate 15-lipoxygenase)
- APOE (apolipoprotein E)
- PAH (phenylalanine hydroxylase)
- HSPA2 (heat shock protein family A (Hsp70) member 2)
- MIR206 (microRNA 206)
